GO term: negative regulation of synaptic transmission, dopaminergic
Species: Homo sapiens
Database: Gene Ontology annotations
Description: Any process that stops, prevents, or reduces the frequency, rate or extent of dopaminergic synaptic transmission, the process of communication from a neuron to another neuron across a synapse using the neurotransmitter dopamine.
Identifier: GO:0032227
Synonyms: down regulation of synaptic transmission, dopaminergic; down-regulation of synaptic transmission, dopaminergic; downregulation of synaptic transmission, dopaminergic
Parent terms: is a regulation of synaptic transmission, dopaminergic; is a negative regulation of synaptic transmission
Regulates: negatively regulates synaptic transmission, dopaminergic
Aspect: biological process
Evidence codes: IBA biological aspect of ancestor; IEA electronic annotation

Genes annotated directly (5):
- KCNQ4 (potassium voltage-gated channel subfamily Q member 4): involved in, IEA
- PMCH (pro-melanin concentrating hormone): involved in, IBA
- PMCHL2 (pro-melanin concentrating hormone like 2 (pseudogene)): involved in, IBA
- PMCHL1 (pro-melanin concentrating hormone like 1 (pseudogene)): involved in, IBA
- SLC6A4 (solute carrier family 6 member 4): involved in, IEA
